mmu-miR-7003-5p
Mus musculus, DIANA-TarBase v9

Targets supported by HITS-CLIP (2):
- Dusp11 (dual specificity phosphatase 11 (RNA/RNP complex 1-interacting))
- Sema4d (sema domain, immunoglobulin domain (Ig), transmembrane domain (TM) and short cytoplasmic domain, (semaphorin) 4D)
